Tab2
Mus musculus, miEAA, miRTarBase mature

microRNAs (3):
mmu-miR-34b-5p mmu-miR-26a-5p mmu-miR-155-5p
